microRNA set: chr11 66610060 66610841
Species: Sus scrofa
Database: miEAA, miRBase Cluster precursor

microRNAs (6):
- ssc-mir-17
- ssc-mir-18a
- ssc-mir-19a
- ssc-mir-19b-1
- ssc-mir-20a
- ssc-mir-92a-1
